# Nucleotide Sugars Metabolism

Organism: Rattus norvegicus
Source: SMPDB, Enrichment Map gene sets
Note: members projected from human orthologs

Genes (7):
Gale Galk2 Galt Pgm1 Ugdh Ugp2 Uxs1

Identifier: SMP0087384
